# neurotransmitter receptor localization to postsynaptic specialization membrane

Organism: Homo sapiens
Source: miEAA, miRPathDB GO Biological process mature

microRNAs (1):
hsa-miR-585-3p
